# SOX1 (SRY-box transcription factor 1)

Organism: Homo sapiens
Source: ChEA3 tissue library, all tissues
Content: genes co-expressed with the factor in samples of this tissue

Co-expressed genes (300):
POU3F3 SOX3 ZIC1 PTN FZD3 DPYSL5 SEMA5B FGFBP3 FOXG1 SRGAP3 PRR36 CTD-2218G20.1 ZNF618 CNTFR NPAS3 CRB2 HES5 BOC CDON VANGL2 CDH2 NCKAP5 TUBB2B DPYSL4 SOX2
DCLK2 DRAXIN TTYH1 CHD7 MEX3A GLI3 ST8SIA2 MAGED4B IGFBP2 QKI TUBA1A WSCD1 POU3F2 KIF1B TTC3 AC069154.4 EFS DLK1 PRDM16 CDH4 CTB-50L17.2 AUTS2 TSPAN11 CNIH2 SDK2
BEND5 IRX1 SYT11 CENPV FEZ1 DTX4 C14orf132 SOX21 MARCKSL1 NES RSF1 CRMP1 MAP2 PEA15 POU3F4 NCAN RPS15AP38 SIX3 RCOR2 RPL27AP8 AC007365.4 SETBP1 MN1 LRRC55 RPL17P25
PEG10 CELSR3 SP8 JAKMIP2 EFNB2 RPL17P37 SEPTIN3 IL17RD TCF4 SDK1 ARHGAP33 HMGCS1 NR2F1 TMEFF1 RUFY3 SNCAIP NLGN3 HES6 CSRP2 CTNND2 FEZF2 SOX9 DENND2A HES4 GTF2IP1
TMSB15A PCDHGB6 TRIB2 ARHGAP21 RGMA GRIA1 ABAT IRX2 DTX3 PFN2 PTPRD ARVCF CDH20 IGDCC3 PLEKHG4B DDAH2 ZNF462 PTPRS TENM3 DYNLT2B AGPAT4 SBK1 ASCL1 MAB21L3 LRRC4B
SALL3 FAM171A2 FRMD4A ILDR2 CBX1 SEPTIN11 DCLK1 MAPK10 GPR173 PNMA1 GNG2 BCL2L12 PI4KAP2 SMOC1 NOVA1 RFX3 NDN STOX2 MACROH2A2 LRRN1 MAP6 FXYD6 PCDHB14 NREP ATAT1
PTCHD3P2 GPM6B YWHAE KCNH8 RP11-95P9.1 ABI2 HNRNPH3 INSM1 ADGRG1 RP3-403A15.5 RPS3AP42 PCDHB2 GAREM2 MAGI1 MAGED4 KIF21A DDR1 RP11-377K22.2 GLI2 LHX2 RP11-333E13.4 GALNT16 CACNG7 CACNA1A SAT2
RP11-107F6.4 RP1-15D7.1 APBA2 MAST1 FNBP1L UNC79 MORN4 RP13-650G11.1 KLHDC8A SHC3 RP11-573G6.2 LRRN2 DPYSL3 DCHS1 RP5-890O15.3 HMGN1 SCRN1 MAGEF1 ZIC4 SALL2 RFX4 ITSN1 MYEF2 NFATC4 RPL13
ADGRB3 FAM181B ZSCAN18 ZNF423 RTL6 DIO3 MIR9-1HG AFDN CELSR2 CTD-2086L14.1 DALRD3 PNMA8A ELFN1 PNISR CRYBA4 PSPH CKB PTPRZ1 BTBD17 RPS15AP11 EFNB1 ZNF428 FIGN SLC4A8 RP11-383G10.3
CTXN1 PHF21B PCGF2 CCDC160 RP11-283C24.2 REEP2 RIC3 MEGF10 FAT3 RPSAP20 ZNF532 RPS20P2 TMEM178B RGS12 CACHD1 SKIDA1 LRP2 GPC2 ANKRD36 RP11-296O14.1 RNFT2 CEP97 PPM1E CLIP3 ARMCX7P
TUBB2A LIPG ELAVL3 GSTA4 TSPAN18 ARL3 AC073610.5 RP11-255I10.1 GPM6A ZC3H13 MAGED1 RP11-325O24.5 ZNF362 FAM171A1 DYNC1I2 SREK1IP1 VIP ARL10 SBF2 MTCL3 TOX3 CHRNA7 ZKSCAN1 IRX5 DHX57
CADM4 RND2 RCN2 OR9Q1 MAP1B KIF5C RP11-736N17.11 TMEM47 CHST10 FABP7 RPL17P1 MDK GNG4 ZNF704 FUT9 RPL31P61 POU2F1 NELL2 OR7E7P MDFI RP11-213G2.3 RP11-397E7.1 ZFHX2 EXTL3 CBX5
